# locomotion (GO:0040011)

Organism: Mus musculus
Source: miEAA, GO Annotations indirect mature

microRNAs (39):
mmu-let-7a-5p, mmu-let-7b-5p, mmu-let-7c-5p, mmu-let-7d-5p, mmu-let-7e-5p, mmu-let-7f-5p, mmu-let-7g-5p, mmu-let-7i-5p, mmu-miR-149-5p, mmu-miR-181a-5p, mmu-miR-185-5p, mmu-miR-1897-5p, mmu-miR-190a-5p, mmu-miR-1961, mmu-miR-19b-3p, mmu-miR-223-3p, mmu-miR-24-3p, mmu-miR-26a-5p, mmu-miR-301b-3p, mmu-miR-3057-5p, mmu-miR-3065-5p, mmu-miR-344d-3p, mmu-miR-344e-3p, mmu-miR-3473a, mmu-miR-3473c,
mmu-miR-34b-5p, mmu-miR-369-3p, mmu-miR-374b-5p, mmu-miR-3969, mmu-miR-410-3p, mmu-miR-425-5p, mmu-miR-541-5p, mmu-miR-669b-5p, mmu-miR-687, mmu-miR-712-5p, mmu-miR-7b-5p, mmu-miR-882, mmu-miR-9-5p, mmu-miR-98-5p
